# PD227999

Organism: Homo sapiens
Source: Probes & Drugs

Targets (8):
- MAPK1 (mitogen-activated protein kinase 1): biochemical pActivity 5.45
- FFP: biochemical pActivity 4.05
- CYP3A4 (cytochrome P450 family 3 subfamily A member 4): biochemical pActivity 4.85
- MEN1 (menin 1): biochemical pActivity 4.5
- CYP2C19 (cytochrome P450 family 2 subfamily C member 19): biochemical pActivity 4.75
- FBXO3 (F-box protein 3): biochemical pActivity 4.65
- CYP1A2 (cytochrome P450 family 1 subfamily A member 2): biochemical pActivity 4.85
- KMT2A (lysine methyltransferase 2A): biochemical pActivity 4.5
